# enlarged spleen (part 2 of 2)

Organism: Mus musculus
Source: Mouse Genome Informatics, Mammalian Phenotype annotations of single-gene genotypes

increased spleen size

Genes whose perturbation gives this phenotype, continued:
- Metrn: Metrn<em1(IMPC)Mbp>/Metrn<em1(IMPC)Mbp>
- Mettl23: Mettl23<em1(IMPC)Hmgu>/Mettl23<em1(IMPC)Hmgu>
- Mettl4: Mettl4<em1Dfel>/Mettl4<em1Dfel> PMID:30982744
- Mfge8: Mfge8<tm1Osa>/Mfge8<tm1Osa> PMID:15155946; Mfge8<Gt(KST227)Byg>/Mfge8<Gt(KST227)Byg> PMID:15834428; Mfge8<Gt(KST227)Byg>/Mfge8<Gt(KST227)Byg> PMID:16195353; 1 more
- Mfsd1: Mfsd1<tm1a(KOMP)Wtsi>/Mfsd1<tm1a(KOMP)Wtsi> PMID:31661432; Mfsd1<em1(IMPC)Tcp>/Mfsd1<em1(IMPC)Tcp>
- Mfsd2b: Mfsd2b<tm1a(KOMP)Wtsi>/Mfsd2b<tm1a(KOMP)Wtsi> PMID:29045386
- Mgat2: Mgat2<tm1.1Jxm>/Mgat2<tm1.1Jxm> PMID:11805078
- MGI:3641657: Gm10800<em1(IMPC)Mbp>/Gm10800<em1(IMPC)Mbp>
- Mid2: Mid2<tm1b(KOMP)Wtsi>/Y
- Mims2: Fam210b<em1Cya>/Fam210b<em1Cya> PMID:39000360
- Mir142hg: Mir142hg<Gt(IST11580H2)Tigm>/Mir142hg<Gt(IST11580H2)Tigm> PMID:24352241
- Mir144: Mir144/Mir451a<tm1.2Doca>/Mir144/Mir451a<tm1.2Doca> PMID:20513743
- Mir146: Mir146<tm1.1Bal>/Mir146<tm1.1Bal> PMID:21576471; Mir146<tm2.1Bal>/Mir146<tm2.1Bal> PMID:21555486
- Mir451a: Mir451a<tm1Eno>/Mir451a<tm1Eno> PMID:20679397; Mir144/Mir451a<tm1.2Doca>/Mir144/Mir451a<tm1.2Doca> PMID:20513743; Mir451a<tm1.2Doca>/Mir451a<tm1.2Doca> PMID:20513743
- Mlkl: Mlkl<em1(IMPC)Ccpcz>/Mlkl<em1(IMPC)Ccpcz>
- Mllt10: Mllt10<em1(IMPC)Mbp>/Mllt10<+>
- Mllt6 (myeloid/lymphoid or mixed-lineage leukemia; translocated to, 6): Mllt6<em1(IMPC)Tcp>/Mllt6<em1(IMPC)Tcp>
- Mmp13: Mmp13<em1(IMPC)Ccpcz>/Mmp13<em1(IMPC)Ccpcz>
- Mmp15 (matrix metallopeptidase 15): Mmp15<tm1b(KOMP)Wtsi>/Mmp15<tm1b(KOMP)Wtsi>
- Mmp2: Mmp2<em1(IMPC)Mbp>/Mmp2<em1(IMPC)Mbp>
- Mpig6b: Mpig6b<tm1.1Arte>/Mpig6b<tm1.1Arte> PMID:23112346; Mpig6b<tm1.1(KOMP)Vlcg>/Mpig6b<tm1.1(KOMP)Vlcg>
- Mpl: Mpl<hlb219>/Mpl<hlb219> PMID:19059699; Mpl<em1(IMPC)Ccpcz>/Mpl<+>
- Mpp1: Mpp1<em1(IMPC)Ccpcz>/Mpp1<em1(IMPC)Ccpcz>
- Mpv17l2 (MPV17 mitochondrial membrane protein-like 2): Mpv17l2<tm1.1(KOMP)Mbp>/Mpv17l2<tm1.1(KOMP)Mbp>
- Mroh8: Mroh8<em1(IMPC)Ccpcz>/Mroh8<em1(IMPC)Ccpcz>
- Mst1r: Mst1r<Fv2-s>/Mst1r<Fv2-s> PMID:5798244; Mst1r<Fv2-s>/Mst1r<Fv2-s> PMID:13892780
- Mtap: Mtap<em1(IMPC)Mbp>/Mtap<+>
- Mtmr11: Mtmr11<em1(IMPC)Tcp>/Mtmr11<em1(IMPC)Tcp>
- Mtss1: Mtss1<Gt(CSC156)Byg>/Mtss1<Gt(CSC156)Byg> PMID:22081072
- Mxi1: Mxi1<tm1Rdp>/Mxi1<tm1Rdp> PMID:9624006
- Myb: Myb<boo>/Myb<boo> PMID:20610815
- Myc: Myc<tm1Lbox>/Myc<tm1Lbox> PMID:15687498; Myc<tm1Lbox>/Myc<+> PMID:15687498
- Myct1: Myct1<em1(IMPC)Mbp>/Myct1<em1(IMPC)Mbp>
- Naa10: Naa10<em1(IMPC)Mbp>/Naa10<em1(IMPC)Mbp>
- Nadsyn1: Nadsyn1<tm1b(KOMP)Wtsi>/Nadsyn1<tm1b(KOMP)Wtsi>
- Nalcn: Nalcn<em1(IMPC)Mbp>/Nalcn<+>
- Napa: Napa<em1(IMPC)Ccpcz>/Napa<+>
- Nav1 (neuron navigator 1): Nav1<em1(IMPC)Mbp>/Nav1<em1(IMPC)Mbp>
- Nbeal2: Nbeal2<tm1Lex>/Nbeal2<tm1Lex> PMID:23863626; Nbeal2<tm1a(EUCOMM)Wtsi>/Nbeal2<tm1a(EUCOMM)Wtsi> PMID:25258341
- Ncf1: Ncf1<em1(IMPC)Mbp>/Ncf1<em1(IMPC)Mbp>
- Ncoa2 (nuclear receptor coactivator 2): Ncoa2<em1(IMPC)Mbp>/Ncoa2<+>
- Ncoa3: Ncoa3<tm1Jxu>/Ncoa3<tm1Jxu> PMID:16675958
- Ncor2: Ncor2<tm1Rev>/Ncor2<tm1Rev> PMID:24191050
- Ndrg3: Ndrg3<em1(IMPC)Mbp>/Ndrg3<+>
- Nemp1: Nemp1<em1(IMPC)Mbp>/Nemp1<em1(IMPC)Mbp>
- Neu1: Neu1<tm1Adz>/Neu1<tm1Adz> PMID:12023988
- Neurl4 (neuralized E3 ubiquitin protein ligase 4): Neurl4<em1(IMPC)Mbp>/Neurl4<em1(IMPC)Mbp>
- Nfatc2: Nfatc2<tm1Srf>/Nfatc2<tm1Srf> PMID:9710223; Nfatc2<tm1Srf>/Nfatc2<tm1Srf> PMID:9442388
- Nfe2: Nfe2<tm1Sho>/Nfe2<+> PMID:11113182
- Nfe2l2: Nfe2l2<tm1Ywk>/Nfe2l2<tm1Ywk> PMID:15210949
- Nfil3 (nuclear factor, interleukin 3, regulated): Nfil3<tm1.1(KOMP)Vlcg>/Nfil3<tm1.1(KOMP)Vlcg>
- Nfkb1: Nfkb1<tm1Brv>/Nfkb1<tm1Brv> PMID:9529315
- Nfkb2: Nfkb2<Lym1>/Nfkb2<Lym1> PMID:18025196
- Nfkbiz: Nfkbiz<tm1Aki>/Nfkbiz<tm1Aki> PMID:23453632
- Nhsl2: Nhsl2<em1(IMPC)Tcp>/Y
- Nlrc5: Nlrc5<tm1.1Ggaur>/Nlrc5<tm1.1Ggaur> PMID:22412192
- Nlrp12 (NLR family, pyrin domain containing 12): Nlrp12<tm1Tdk>/Nlrp12<tm1Tdk> PMID:22094258
- Nlrp1a: Nlrp1a<Neut1>/Nlrp1a<Neut1> PMID:23219391
- Nlrp3: Nlrp3<tm1Wstr>/Nlrp3<+> PMID:19501001
- Nlrp9b: Nlrp9b<tm1b(KOMP)Wtsi>/Nlrp9b<tm1b(KOMP)Wtsi>
- Nmnat3: Nmnat3<Gt(3020)Tgen>/Nmnat3<Gt(3020)Tgen> PMID:24739386
- Nnmt: Nnmt<em1(IMPC)Mbp>/Nnmt<em1(IMPC)Mbp>
- Nol3: Nol3<em1(IMPC)Mbp>/Nol3<em1(IMPC)Mbp>
- Nos3: Nos3<em1(IMPC)Mbp>/Nos3<em1(IMPC)Mbp>
- Npc1: Npc1<m1N>/Npc1<m1N> PMID:9950794; Npc1<nmf164>/Npc1<nmf164> PMID:22048958; Npc1<spm>/Npc1<spm> PMID:6315811; 1 more
- Npm1: Npm1<tm1Hft>/Npm1<+> PMID:23226219
- Npy2r (neuropeptide Y receptor Y2): Npy2r<em1(IMPC)H>/Npy2r<em1(IMPC)H>
- Nsmce1: Nsmce1<em1(IMPC)Wtsi>/Nsmce1<+>
- Nt5e: Nt5e<em1(IMPC)Mbp>/Nt5e<em1(IMPC)Mbp>
- Nub1: Nub1<tm1b(EUCOMM)Hmgu>/Nub1<tm1b(EUCOMM)Hmgu>
- Nucb1: Nucb1<em1(IMPC)Mbp>/Nucb1<em1(IMPC)Mbp>
- Nup155: Nup155<em1(IMPC)Mbp>/Nup155<+>
- Nxnl2: Nxnl2<em1(IMPC)Ccpcz>/Nxnl2<+>; Nxnl2<em1(IMPC)Ccpcz>/Nxnl2<em1(IMPC)Ccpcz>
- Ociad1: Ociad1<tm1.1Msin>/Ociad1<tm1.1Msin> PMID:30952670
- Odad3: Odad3<tm1b(EUCOMM)Hmgu>/Odad3<tm1b(EUCOMM)Hmgu> PMID:31383820
- Oprl1: Oprl1<em1(IMPC)Mbp>/Oprl1<em1(IMPC)Mbp>
- Or1e1c (olfactory receptor family 1 subfamily E member 1C): Or1e1c<em1(IMPC)Mbp>/Or1e1c<em1(IMPC)Mbp>
- Or9g4: Or9g4<em1(IMPC)Mbp>/Or9g4<em1(IMPC)Mbp>
- Pabir2: Pabir2<em1(IMPC)Ccpcz>/Pabir2<em1(IMPC)Ccpcz>
- Padi4: Padi4<em1(IMPC)Mbp>/Padi4<em1(IMPC)Mbp>
- Parp1: Parp1<em1(IMPC)Ccpcz>/Parp1<em1(IMPC)Ccpcz>
- Parva: Parva<em1(IMPC)Ccpcz>/Parva<+>
- Pawr: Pawr<tm1Jmos>/Pawr<tm1Jmos> PMID:12970181
- Pcsk1: Pcsk1<tm1Dfs>/Pcsk1<tm1Dfs> PMID:22396549
- Pdcd1: Pdcd1<tm1Hon>/Pdcd1<tm1Hon> PMID:9796923
- Pdcd6ip: Pdcd6ip<em1(IMPC)Mbp>/Pdcd6ip<em1(IMPC)Mbp>
- Pdgfc: Pdgfc<tm1b(EUCOMM)Hmgu>/Pdgfc<+>
- Pdik1l: Pdik1l<em1(IMPC)Mbp>/Pdik1l<em1(IMPC)Mbp>
- Pdk2: Pdk2<em1(IMPC)Mbp>/Pdk2<em1(IMPC)Mbp>
- Pdlim7: Pdlim7<em1(IMPC)Mbp>/Pdlim7<em1(IMPC)Mbp>
- Peli1: Peli1<tm1b(EUCOMM)Wtsi>/Peli1<tm1b(EUCOMM)Wtsi>
- Pex26: Pex26<tm1.1(KOMP)Vlcg>/Pex26<+>
- Pfkm: Pfkm<tm1Fbos>/Pfkm<tm1Fbos> PMID:19696889
- Pglyrp4: Pglyrp4<em1(IMPC)Ccpcz>/Pglyrp4<em1(IMPC)Ccpcz>
- Phactr1: Phactr1<em1(IMPC)Mbp>/Phactr1<em1(IMPC)Mbp>
- Phf19: Phf19<tm1.1Ldc>/Phf19<tm1.1Ldc> PMID:32821835
- Picalm: Picalm<tm1Towa>/Picalm<tm1Towa> PMID:22363754
- Pik3c2a: Pik3c2a<Gt(OST288105)Lex>/Pik3c2a<Gt(OST288105)Lex> PMID:20974805
- Pkhd1: Pkhd1<tm1Som>/Pkhd1<tm1Som> PMID:18202188
- Pklr: Pklr<char4>/Pklr<char4> PMID:14595440; Pklr<slc>/Pklr<slc> PMID:7492793
- Pla2g5: Pla2g5<em1(IMPC)Ccpcz>/Pla2g5<em1(IMPC)Ccpcz>
- Plcb1: Plcb1<em1(IMPC)Mbp>/Plcb1<+>
- Plcb2: Plcb2<tm1b(KOMP)Wtsi>/Plcb2<tm1b(KOMP)Wtsi>
- Plcd1 (phospholipase C, delta 1): Plcd1<tm1Tta>/Plcd1<tm1Tta> PMID:22805570
- Pld4: Pld4<thss>/Pld4<thss> PMID:30679154; Pld4<tm1.2Nemz>/Pld4<tm1.2Nemz> PMID:30111894; Pld4<em1(IMPC)Mbp>/Pld4<em1(IMPC)Mbp>
- Plek2: Plek2<tm1Pji>/Plek2<tm1Pji> PMID:29202466
- Pnpla5: Pnpla5<em1(IMPC)Mbp>/Pnpla5<em1(IMPC)Mbp>
- Podxl2: Podxl2<tm1.1(KOMP)Vlcg>/Podxl2<tm1.1(KOMP)Vlcg>
- Pole: Pole<tm1.1Bdp>/Pole<tm1.1Bdp> PMID:19805137
- Pole2: Pole2<em1(IMPC)Mbp>/Pole2<+>
- Pomc (pro-opiomelanocortin-alpha): Pomc<em1(IMPC)Rbrc>/Pomc<+>
- Ppia: Ppia<em1(IMPC)Mbp>/Ppia<em1(IMPC)Mbp>
- Ppm1d: Ppm1d<tm1Lad>/Ppm1d<tm1Lad> PMID:11809801
- Ppp2r5a: Ppp2r5a<Gt(IST13127C10)Tigm>/Ppp2r5a<Gt(IST13127C10)Tigm> PMID:29190822
- Ppp2r5c: Ppp2r5c<em1(IMPC)Mbp>/Ppp2r5c<em1(IMPC)Mbp>
- Ppp4r3b: Ppp4r3b<tm1b(EUCOMM)Hmgu>/Ppp4r3b<tm1b(EUCOMM)Hmgu>
- Ppp5c: Ppp5c<tm1.2Rhon>/Ppp5c<tm1.2Rhon> PMID:21921034
- Ppt2: Ppt2<tm1Hof>/Ppt2<tm1Hof> PMID:14528005
- Pramel12: Pramel12<em1(IMPC)Mbp>/Pramel12<em1(IMPC)Mbp>
- Prdx1: Prdx1<tm1Rave>/Prdx1<tm1Rave> PMID:12891360
- Prdx2: Prdx2<tm1Yu>/Prdx2<tm1Yu> PMID:12586629
- Prkaa2: Prkaa2<tm1b(EUCOMM)Hmgu>/Prkaa2<tm1b(EUCOMM)Hmgu>
- Prkab1: Prkab1<tm1b(KOMP)Wtsi>/Prkab1<tm1b(KOMP)Wtsi>; Prkab1<tm1b(KOMP)Wtsi>/Prkab1<tm1b(KOMP)Wtsi> PMID:27666489
- Prkag1: Prkag1<tm1.2Mfor>/Prkag1<tm1.2Mfor> PMID:20881209
- Prkcd: Prkcd<tm1Kin>/Prkcd<tm1Kin> PMID:11976687; Prkcd<tm1Qxu>/Prkcd<tm1Qxu> PMID:11976686
- Prkg1: Prkg1<tm2.1Naw>/Prkg1<tm2.1Naw> PMID:18443297; Prkg1<tm1b(KOMP)Wtsi>/Prkg1<tm1b(KOMP)Wtsi>
- Procr (protein C receptor, endothelial): Procr<tm1.1Pcl>/Procr<tm1.1Pcl> PMID:26045607
- Proser2 (proline and serine rich 2): Proser2<em1(IMPC)Ccpcz>/Proser2<em1(IMPC)Ccpcz>
- Prrg4: Prrg4<em1(IMPC)Mbp>/Prrg4<em1(IMPC)Mbp>
- Prss33: Prss33<em1(IMPC)Ccpcz>/Prss33<em1(IMPC)Ccpcz>
- Prss35: Prss35<em1(IMPC)Ccpcz>/Prss35<em1(IMPC)Ccpcz>
- Prss55: Prss55<em1(IMPC)Ccpcz>/Prss55<em1(IMPC)Ccpcz>
- Psmb11 (proteasome (prosome, macropain) subunit, beta type, 11): Psmb11<em1(IMPC)Ccpcz>/Psmb11<em1(IMPC)Ccpcz>
- Pspc1: Pspc1<em1(IMPC)Mbp>/Pspc1<em1(IMPC)Mbp>
- Pstpip1: Pstpip1<em1(IMPC)Ccpcz>/Pstpip1<em1(IMPC)Ccpcz>
- Pstpip2: Pstpip2<cmo>/Pstpip2<cmo> PMID:16122996
- Ptch2 (patched 2): Ptch2<tm1Dgen>/Ptch2<tm1Dgen>
- Pten: Pten<tm1Rps>/Pten<+> PMID:9990064
- Ptgs1: Ptgs1<tm1Unc>/Ptgs1<tm1Unc> PMID:10683376
- Ptgs2: Ptgs2<tm1Unc>/Ptgs2<tm1Unc> PMID:10683376
- Ptpn11: Ptpn11<tm1Bgn>/Ptpn11<+> PMID:15273746; Ptpn11<tm1.1Ics>/Ptpn11<+> PMID:25288766
- Ptpn2: Ptpn2<tm1Mtr>/Ptpn2<tm1Mtr> PMID:9271584; Ptpn2<tm1Mtr>/Ptpn2<tm1Mtr> PMID:22590589
- Ptpn22: Ptpn22<tm1Achn>/Ptpn22<tm1Achn> PMID:14752163; Ptpn22<tm2Achn>/Ptpn22<tm2Achn> PMID:14752163; Ptpn22<tm1.1Kas>/Ptpn22<tm1.1Kas> PMID:21841778; 2 more
- Ptpn6: Ptpn6<me>/Ptpn6<me> PMID:1184950; Ptpn6<m1Btlr>/Ptpn6<m1Btlr> PMID:18806225
- Ptprc: Ptprc<tm1Tyb>/Ptprc<tm1Tyb> PMID:10508267; Ptprc<tm1Weis>/Ptprc<tm1Weis> PMID:11163182
- Ptprz1: Ptprz1<em1(IMPC)Ccpcz>/Ptprz1<em1(IMPC)Ccpcz>
- Rabgap1 (RAB GTPase activating protein 1): Rabgap1<tm1b(EUCOMM)Hmgu>/Rabgap1<tm1b(EUCOMM)Hmgu>
- Rac1 (Rac family small GTPase 1): Rac1<em1(IMPC)Mbp>/Rac1<+>
- Raf1: Raf1<tm1.1Bgn>/Raf1<+> PMID:21339642
- Ranbp17: Ranbp17<em1(IMPC)Tcp>/Ranbp17<em1(IMPC)Tcp>
- Rapgef6: Rapgef6<tm1.1Tkat>/Rapgef6<tm1.1Tkat> PMID:17538012; Rapgef6<tm1.1Tkat>/Rapgef6<tm1.1Tkat> PMID:24491570
- Rasa3: Rasa3<scat>/Rasa3<scat> PMID:22773809; Rasa3<hlb381>/Rasa3<hlb381> PMID:25705885
- Rasgrp1: Rasgrp1<lag>/Rasgrp1<lag> PMID:12932358; Rasgrp1<tm1Jstn>/Rasgrp1<tm1Jstn> PMID:16301621; Rasgrp1<tm1.1Wz>/Rasgrp1<tm1.1Wz> PMID:22719950
- Rassf5: Rassf5<tm1Kina>/Rassf5<tm1Kina> PMID:21194982
- Rbbp4: Rbbp4<em1(IMPC)Mbp>/Rbbp4<+>
- Rbm10: Rbm10<em1(IMPC)Mbp>/Rbm10<+>
- Rbm38: Rbm38<tm1.1Xch>/Rbm38<tm1.1Xch> PMID:25512531
- Rc3h1: Rc3h1<tm1.2Mass>/Rc3h1<tm1.2Mass> PMID:21844204; Rc3h1<san>/Rc3h1<san> PMID:23451046
- Rcbtb2: Rcbtb2<tm1.1Xyw>/Rcbtb2<tm1.1Xyw> PMID:26291700; Rcbtb2<tm1.1Xyw>/Rcbtb2<+> PMID:26291700
- Rel: Rel<tm1Brv>/Rel<tm1Brv> PMID:9529314
- Relb: Relb<Tg(H2-K1/GH1)106Bri>/Relb<Tg(H2-K1/GH1)106Bri> PMID:1443055
- Retreg2: Retreg2<em2(IMPC)Ccpcz>/Retreg2<em2(IMPC)Ccpcz>
- Rffl: Rffl<em1(IMPC)Ccpcz>/Rffl<em1(IMPC)Ccpcz>
- Rgl1: Rgl1<em1(IMPC)Mbp>/Rgl1<+>
- Rgs2: Rgs2<em1(IMPC)H>/Rgs2<em1(IMPC)H>
- Rigi: Rigi<tm1Zgwg>/Rigi<tm1Zgwg> PMID:18650396
- Rinl: Rinl<tm1.1Boun>/Rinl<tm1.1Boun> PMID:37703004
- Rit1: Rit1<tm1.1Tumg>/Rit1<+> PMID:30898653
- Rnaset2b: Rnaset2b<tm1b(EUCOMM)Hmgu>/Rnaset2b<tm1b(EUCOMM)Hmgu>
- Rnd2: Rnd2<em1(IMPC)Mbp>/Rnd2<em1(IMPC)Mbp>
- Rnf128 (ring finger protein 128): Rnf128<tm1Cdon>/Rnf128<tm1Cdon> PMID:20493730
- Rnf20: Rnf20<Gt(RRJ249)Byg>/Rnf20<+> PMID:26854224
- Rnf223: Rnf223<em1(IMPC)Ccpcz>/Rnf223<em1(IMPC)Ccpcz>
- Rnf43: Rnf43<em1(IMPC)Tcp>/Rnf43<em1(IMPC)Tcp>
- Ror1: Ror1<em1(IMPC)Ccpcz>/Ror1<+>
- Rorc: Rorc<tm1Amj>/Rorc<tm1Amj> PMID:10963675
- Rpe: Rpe<em1(IMPC)Mbp>/Rpe<+>
- Rpl12: Rpl12<em1(IMPC)Mbp>/Rpl12<+>
- Runx1: Runx1<tm2.1Gss>/Runx1<tm2.1Gss> PMID:23823022
- Runx2: Runx2<tm1Kish>/Runx2<tm1Kish> PMID:10049712
- Samd9l: Samd9l<tm1Homy>/Samd9l<tm1Homy> PMID:24029230; Samd9l<tm1Homy>/Samd9l<+> PMID:24029230
- Scarb1: Scarb1<tm1b(EUCOMM)Wtsi>/Scarb1<tm1b(EUCOMM)Wtsi>
- Scarf1: Scarf1<tm1Tkms>/Scarf1<tm1Tkms> PMID:23892722
- Sec24b: Sec24b<em1(IMPC)Tcp>/Sec24b<+>
- Sell: Sell<tm1Tft>/Sell<tm1Tft> PMID:7534203; Sell<tm1Pest>/Sell<tm1Pest> PMID:8976188
- Sema4d: Sema4d<tm1b(EUCOMM)Wtsi>/Sema4d<tm1b(EUCOMM)Wtsi>
- Serpinc1: Serpinc1<tm1Dwr>/Serpinc1<tm1Dwr> PMID:14592998
- Sesn1: Sesn1<tm1a(EUCOMM)Wtsi>/Sesn1<tm1a(EUCOMM)Wtsi> PMID:28114291
- Sgsh: Sgsh<mps3a>/Sgsh<mps3a> PMID:10561464
- Sh2b3: Sh2b3<tm1Paw>/Sh2b3<tm1Paw> PMID:12070287; Sh2b3<tm1Paw>/Sh2b3<tm1Paw> PMID:20458146
- Sharpin (SHANK-associated RH domain interacting protein): Sharpin<cpdm>/Sharpin<cpdm> PMID:10201907
- Shld1: Shld1<em1(IMPC)Mbp>/Shld1<em1(IMPC)Mbp>
- Sipa1: Sipa1<tm1Nm>/Sipa1<tm1Nm> PMID:12892713; Sipa1<tm1Nm>/Sipa1<+> PMID:12892713
- Sirpa: Sirpa<tm1b(EUCOMM)Hmgu>/Sirpa<tm1b(EUCOMM)Hmgu>
- Sirt1: Sirt1<tm2.1Mcby>/Sirt1<tm2.1Mcby> PMID:22006156
- Six1 (sine oculis-related homeobox 1): Six1<em1(IMPC)Mbp>/Six1<+>
- Skil: Skil<tm1Spw>/Skil<tm1Spw> PMID:12861029
- Slc11a1: Slc11a1<em1(IMPC)Mbp>/Slc11a1<em1(IMPC)Mbp>
- Slc12a5: Slc12a5<em1(IMPC)Mbp>/Slc12a5<+>
- Slc20a1: Slc20a1<tm1Lbek>/Slc20a1<tm1Lbek> PMID:23190530
- Slc22a29: Slc22a29<em1(IMPC)Mbp>/Slc22a29<em1(IMPC)Mbp>
- Slc29a3: Slc29a3<tm1Lex>/Slc29a3<tm1Lex> PMID:22174130; Slc29a3<em1(IMPC)Mbp>/Slc29a3<em1(IMPC)Mbp>
- Slc2a5: Slc2a5<tm1b(EUCOMM)Wtsi>/Slc2a5<tm1b(EUCOMM)Wtsi>
- Slc38a7: Slc38a7<em1(IMPC)Ccpcz>/Slc38a7<em1(IMPC)Ccpcz>
- Slc3a1 (solute carrier family 3, member 1): Slc3a1<tm1.1(KOMP)Vlcg>/Slc3a1<tm1.1(KOMP)Vlcg>
- Slc48a1: Slc48a1<em1Ih>/Slc48a1<em1Ih> PMID:31571584
- Slc4a1: Slc4a1<tm1Llp>/Slc4a1<tm1Llp> PMID:8808627; Slc4a1<tm1Ahc>/Slc4a1<tm1Ahc> PMID:8841202; Slc4a1<tm1Phsl>/Slc4a1<tm1Phsl> PMID:19567882
- Slc4a4: Slc4a4<tm1Ges>/Slc4a4<tm1Ges> PMID:17192275; Slc4a4<tm1.1Slin>/Slc4a4<tm1.1Slin> PMID:21228764
- Slc51b: Slc51b<em1(IMPC)Mbp>/Slc51b<em1(IMPC)Mbp>
- Slc9b1: Slc9b1<em1(IMPC)Mbp>/Slc9b1<em1(IMPC)Mbp>
- Slfn14: Slfn14<em1Nvm>/Slfn14<+> PMID:33496736
- Smap1: Smap1<tm1.1Sata>/Smap1<tm1.1Sata> PMID:23434593
- Smcr8: Smcr8<em2Btlr>/Smcr8<em2Btlr> PMID:30442666; Smcr8<em1Btlr>/Smcr8<em1Btlr> PMID:30442666
- Smg1: Smg1<Gt(AG0297)Wtsi>/Smg1<+> PMID:23277562
- Smg6 (SMG6 nonsense mediated mRNA decay factor): Smg6<em1(IMPC)Mbp>/Smg6<+>
- Smpd1: Smpd1<tm1Wst>/Smpd1<tm1Wst> PMID:7600574
- Smurf2: Smurf2<Gt(RRA098)Byg>/Smurf2<Gt(RRA098)Byg> PMID:22552287
- Snord50a: Snord50a/Snord50b<tm1.1Soen>/Snord50a/Snord50b<tm1.1Soen> PMID:23991050
- Snord50b: Snord50a/Snord50b<tm1.1Soen>/Snord50a/Snord50b<tm1.1Soen> PMID:23991050
- Socs3 (suppressor of cytokine signaling 3): Socs3<tm1Robb>/Socs3<tm1Robb> PMID:17510322
- Sos1: Sos1<tm1.2Rak>/Sos1<+> PMID:21041952
- Spi1: Spi1<tm1.1Dgt>/Spi1<tm1.1Dgt> PMID:15146183; Spi1<tm1.3Dgt>/Spi1<tm1.3Dgt> PMID:15146183; Spi1<tm1Rpd>/Spi1<tm1Rpd> PMID:17588474
- Spred1: Spred1<em1(IMPC)Ccpcz>/Spred1<em1(IMPC)Ccpcz>
- Spred2: Spred2<em1(IMPC)Mbp>/Spred2<em1(IMPC)Mbp>
- Spta1 (spectrin alpha, erythrocytic 1): Spta1<sph-ha>/Spta1<sph-ha>; Spta1<sph-2Bc>/Spta1<sph-2Bc> PMID:6841965; Spta1<ihj>/Spta1<ihj>; 7 more
- Sptb: Sptb<ja>/Sptb<ja>; Sptb<m1Jus>/Sptb<m1Jus>; Sptb<ja>/Sptb<ja> PMID:6763106
- Srpx: Srpx<tm1Hzi>/Srpx<tm1Hzi> PMID:17088259
- Sstr2: Sstr2<em1(IMPC)Mbp>/Sstr2<em1(IMPC)Mbp>
- Ssu2: Ssu2<em1(IMPC)Ccpcz>/Ssu2<em1(IMPC)Ccpcz>
- St8sia6: St8sia6<em1(IMPC)Mbp>/St8sia6<em1(IMPC)Mbp>
- Stag1: Stag1<em1(IMPC)Mbp>/Stag1<+>
- Steap3: Steap3<fred>/Steap3<fred> PMID:18955558
- Stim1: Stim1<Sax>/Stim1<+> PMID:17965774; Stim1<em1(IMPC)Mbp>/Stim1<+>; Stim1<tm1.1Pg>/Stim1<+> PMID:31666234
- Sting1: Sting1<em1Jmin>/Sting1<+> PMID:28951494
- Stk11: Stk11<tm1.1Mlfr>/Stk11<+> PMID:16357136
- Stoml1: Stoml1<em1(IMPC)Tcp>/Stoml1<em1(IMPC)Tcp>
- Sugp1: Sugp1<em1(IMPC)Mbp>/Sugp1<+>
- Sult1a1: Sult1a1<em1(IMPC)Ccpcz>/Sult1a1<em1(IMPC)Ccpcz>
- Sun5: Sun5<em1(IMPC)Mbp>/Sun5<em1(IMPC)Mbp>
- Susd6: Susd6<tm1b(KOMP)Wtsi>/Susd6<tm1b(KOMP)Wtsi>
- Syngr1: Syngr1<em1(IMPC)Ccpcz>/Syngr1<em1(IMPC)Ccpcz>
- Tagap1: Tagap1<em1(IMPC)Tcp>/Tagap1<+>
- Tagln2: Tagln2<em1(IMPC)Tcp>/Tagln2<em1(IMPC)Tcp>
- Tbrg1: Tbrg1<tm1a(KOMP)Wtsi>/Tbrg1<tm1a(KOMP)Wtsi> PMID:25393878
- Tbxa2r: Tbxa2r<tm1Sna>/Tbxa2r<tm1Sna> PMID:12778172
- Tcaf2: Tcaf2<em1(IMPC)Ccpcz>/Tcaf2<em1(IMPC)Ccpcz>
- Tcra: Tcra<tm1Mjo>/Tcra<tm1Mjo> PMID:7991563
- Tcrg: Tcrg<tm1Scar>/Tcrg<tm1Scar> PMID:16034115
- Tet2: Tet2<Gt(AN0709)Wtsi>/Tet2<Gt(AN0709)Wtsi> PMID:21723201; Tet2<Gt(AN0709)Wtsi>/Tet2<+> PMID:21723201; Tet2<tm1.1Mjxu>/Tet2<tm1.1Mjxu> PMID:21803851; 1 more
- Tgfbi: Tgfbi<tm1Zhao>/Tgfbi<tm1Zhao> PMID:19117985
- Thbs2: Thbs2<em1(IMPC)Mbp>/Thbs2<em1(IMPC)Mbp>
- Tifab: Tifab<tm1.1Dsta>/Tifab<tm1.1Dsta> PMID:26458771; Tifab<tm1.1Dsta>/Tifab<+> PMID:26458771
- Tincr: Tincr<em1(IMPC)Ccpcz>/Tincr<em1(IMPC)Ccpcz>
- Tiparp: Tiparp<tm1b(EUCOMM)Wtsi>/Tiparp<tm1b(EUCOMM)Wtsi>
- Tkfc: Tkfc<em1(IMPC)Ccpcz>/Tkfc<em1(IMPC)Ccpcz>
- Tlr5: Tlr5<tm1Aki>/Tlr5<tm1Aki> PMID:25172014
- Tlr7 (toll-like receptor 7): Tlr7<em2Anu>/Tlr7<em2Anu> PMID:35477763; Tlr7<em2Anu>/Tlr7<+> PMID:35477763; Tlr7<em2Anu>/Y PMID:35477763
- Tlr8 (toll-like receptor 8): Tlr8<tm1Vlcg>/Tlr8<tm1Vlcg> PMID:20811154
- tlss: tlss/tlss
- Tmc7 (transmembrane channel-like gene family 7): Tmc7<em1(IMPC)Mbp>/Tmc7<em1(IMPC)Mbp>
- Tmcc2 (transmembrane and coiled-coil domains 2): Tmcc2<em1(IMPC)Mbp>/Tmcc2<+>
- Tmem116: Tmem116<tm1b(EUCOMM)Hmgu>/Tmem116<tm1b(EUCOMM)Hmgu>
- Tmem209: Tmem209<em1(IMPC)Tcp>/Tmem209<+>
- Tmem45a: Tmem45a<em1(IMPC)Mbp>/Tmem45a<em1(IMPC)Mbp>
- Tmem74: Tmem74<em1(IMPC)Tcp>/Tmem74<em1(IMPC)Tcp>
- Tnf: Lta/Tnf<tm1Jods>/Lta/Tnf<tm1Jods> PMID:9368616; Tnf<tm2Gkl>/Tnf<+> PMID:12486099
- Tnfaip3: Tnfaip3<tm3.1Ama>/Tnfaip3<tm3.1Ama> PMID:23602765; Tnfaip3<tm4.1Ama>/Tnfaip3<tm4.1Ama> PMID:23602765; Tnfaip3<tm1.1Gho>/Tnfaip3<tm1.1Gho> PMID:24878851
- Tnfaip8l1: Tnfaip8l1<em1(IMPC)Mbp>/Tnfaip8l1<em1(IMPC)Mbp>
- Tnfaip8l2: Tnfaip8l2<tm1Yhcn>/Tnfaip8l2<tm1Yhcn> PMID:18455983
- Tnfrsf11a: Tnfrsf11a<del8>/Tnfrsf11a<del8> PMID:15355564
- Tnfrsf11b: Tnfrsf11b<em1(IMPC)Mbp>/Tnfrsf11b<em1(IMPC)Mbp>
- Tnfrsf13b: Tnfrsf13b<tm1Cmac>/Tnfrsf13b<tm1Cmac> PMID:15240667; Tnfrsf13b<tm1Vmd>/Tnfrsf13b<tm1Vmd> PMID:11429549
- Tnfsf11 (tumor necrosis factor (ligand) superfamily, member 11): Tnfsf11<tles>/Tnfsf11<tles> PMID:22068587
- Tnfsf12: Tnfsf12<tm1Ash>/Tnfsf12<tm1Ash> PMID:16325585
- Tnip1: Tnip1<tm1.1Pcoh>/Tnip1<tm1.1Pcoh> PMID:21606507; Tnip1<Gt(E059E05)Wrst>/Tnip1<Gt(E059E05)Wrst> PMID:22011580
- Tnxb: Tnxb<tm1b(EUCOMM)Hmgu>/Tnxb<tm1b(EUCOMM)Hmgu>
- Tom1l2: Tom1l2<Gt(XG909)Byg>/Tom1l2<Gt(XG909)Byg> PMID:18343975; Tom1l2<Gt(XG909)Byg>/Tom1l2<+> PMID:18343975
- Top3b (topoisomerase (DNA) III beta): Top3b<tm1Jcw>/Top3b<tm1Jcw> PMID:11331780
- Tph2: Tph2<em1(IMPC)Mbp>/Tph2<em1(IMPC)Mbp>
- Tpi1: Tpi1<rbc19>/Tpi1<rbc19> PMID:29720471
- Tpp2: Tpp2<tm1.1Gnie>/Tpp2<tm1.1Gnie> PMID:18362329; Tpp2<tm1.1Gnie>/Tpp2<tm1.1Gnie> PMID:25414442
- Tppp3: Tppp3<em1(IMPC)Ccpcz>/Tppp3<+>
- Traf3ip2: Traf3ip2<tm1.1Lix>/Traf3ip2<tm1.1Lix> PMID:15485634; Traf3ip2<tm1.1Lix>/Traf3ip2<tm1.1Lix> PMID:22585710
- Traf6: Traf6<tm1Mak>/Traf6<tm1Mak> PMID:10215628; Traf6<tm1Ywc>/Traf6<tm1Ywc> PMID:14499111
- Trak1: Trak1<em1(IMPC)Ccpcz>/Trak1<+>
- Trappc1: Trappc1<em1(IMPC)Mbp>/Trappc1<+>
- Trappc2l: Trappc2l<em1(IMPC)Mbp>/Trappc2l<em1(IMPC)Mbp>
- Trex1 (three prime repair exonuclease 1): Trex1<tm1Tld>/Trex1<tm1Tld> PMID:15254239; Trex1<tm1.1Fwpe>/Trex1<tm1.1Fwpe> PMID:25848017; Trex1<em3Gpt>/Trex1<em3Gpt> PMID:36217001; 2 more
- Trim21: Trim21<tm1Mwah>/Trim21<tm1Mwah> PMID:19635858
- Trim37: Trim37<Gt(RRO307)Byg>/Trim37<Gt(RRO307)Byg> PMID:27044324
- Trip6: Trip6<tm1b(EUCOMM)Hmgu>/Trip6<+>
- Trp53: Trp53<tm1.2Awbr>/Trp53<tm1.2Awbr> PMID:21411755; Trp53<tm1Yjc>/Trp53<tm1Yjc> PMID:23166633
- Tspan32: Tspan32<em1(IMPC)Mbp>/Tspan32<em1(IMPC)Mbp>
- Tspan33: Tspan33<tm1Stsa>/Tspan33<tm1Stsa> PMID:17158226
- Ttc7: Ttc7<hea>/Ttc7<hea> PMID:6678340; Ttc7<fsn>/Ttc7<fsn> PMID:7579418
- Tyk2: Tyk2<tm2b(EUCOMM)Hmgu>/Tyk2<tm2b(EUCOMM)Hmgu>
- Ube2n: Ube2n<em1(IMPC)Ccpcz>/Ube2n<+>
- Ubqln4: Ubqln4<em1(IMPC)Mbp>/Ubqln4<em1(IMPC)Mbp>
- Ubtf: Ubtf<em1(IMPC)Mbp>/Ubtf<+>
- Unc13d: Unc13d<Jinx>/Unc13d<Jinx> PMID:17420270
- Unc93b1 (unc-93 homolog B1, TLR signaling regulator): Unc93b1<tm1.1Kmiy>/Unc93b1<tm1.1Kmiy> PMID:21683627
- Ung: Ung<tm1Tld>/Ung<tm1Tld> PMID:12934097
- Uros: Uros<tm1Cged>/Uros<tm1Cged> PMID:16314073; Uros<tm2Rjde>/Uros<tm3Rjde> PMID:16532394
- Usp21: Usp21<tm1.1Jhy>/Usp21<tm1.1Jhy> PMID:24493797
- Vamp4: Vamp4<em1(IMPC)Ccpcz>/Vamp4<em1(IMPC)Ccpcz>
- Vcan: Vcan<em2(IMPC)Mbp>/Vcan<+>
- Vnn3: Vnn3<em1(IMPC)Ccpcz>/Vnn3<em1(IMPC)Ccpcz>
- Vps4a: Vps4a<tm1b(EUCOMM)Hmgu>/Vps4a<+>
- Vrk3: Vrk3<em1(IMPC)Mbp>/Vrk3<em1(IMPC)Mbp>
- Wdfy3: Wdfy3<em1(IMPC)Mbp>/Wdfy3<+>
- Wdr27: Wdr27<em1(IMPC)Ccpcz>/Wdr27<em1(IMPC)Ccpcz>
- Wipf1: Wipf1<tm1Geha>/Wipf1<tm1Geha> PMID:17086554
- Wnt2b: Wnt2b<tm1b(EUCOMM)Wtsi>/Wnt2b<tm1b(EUCOMM)Wtsi>
- Wwox (WW domain-containing oxidoreductase): Wwox<tm1Ria>/Wwox<+> PMID:17360458
- Xpo5: Xpo5<em1(IMPC)Mbp>/Xpo5<+>
- Zc3h12a: Zc3h12a<tm1Aki>/Zc3h12a<tm1Aki> PMID:19322177; Zc3h12a<tm1Fum>/Zc3h12a<tm1Fum> PMID:21115689
- Zc3h8: Zc3h8<em1(IMPC)Ccpcz>/Zc3h8<+>
- Zdhhc13 (zinc finger, DHHC domain containing 13): Zdhhc13<skc4>/Zdhhc13<skc4> PMID:20548961
- Zfand2b (zinc finger, AN1 type domain 2B): Zfand2b<tm1Otin>/Zfand2b<tm1Otin> PMID:26692333
- Zfand6: Zfand6<em1(IMPC)Mbp>/Zfand6<em1(IMPC)Mbp>
- Zfat: Zfat<em1(IMPC)Ccpcz>/Zfat<+>
- Zfp236: Zfp236<em1(IMPC)Mbp>/Zfp236<+>
- Zfp354a: Zfp354a<em1(IMPC)Mbp>/Zfp354a<em1(IMPC)Mbp>
- Zfp36: Zfp36<tm1Pjb>/Zfp36<tm1Pjb> PMID:8630730
- Zfpm1: Zfpm1<tm1.1Geab>/Zfpm1<tm1.1Geab> PMID:19927129
- Zkscan7: Zkscan7<em1(IMPC)Mbp>/Zkscan7<em1(IMPC)Mbp>

Further genes annotated to more specific terms (157):
Ackr4, Ackr5, Acsl5, Agbl4, Ajuba, Alox15, Apoe, Bcl3, Bcl6, Bhlhe40, Bhmt, Bok, Bsg, C4b, Cabp1, Ccl17, Cd72, Cdkn2b, Cftr, Chst10, Cish, Cldn12, Col4a5, Cox6b1, Csf1r,
Ctdspl2, Cybb, Cycs, Cyp2c70, Dbnl, Dhx40, Diaph1, Dido1, Dock2, Dtx1, Dusp6, Egln1, Egr1, Eif2ak1, Epas1, Epb42, Epg5, Epgn, Epo, Etfb, Etv6, Ezh2, Fbn1, Foxred1, Gadd45b,
Gba1, Gigyf2, Glmp, Glrb, Gngt2, Gpi1, Gpld1, Gpr146, Havcr2, Hcst, Hk1, Hmox2, Hsd17b3, Hsh2d, Hspbap1, hubb, Ids, Idua, Il10, Il10rb, Ing2, Itfg2, Itgad, Junb, Kif15,
Kiss1r, Klf3, Knop1, Lbp, Lcmt1, Lcn2, Ldha, Lgals9, Lrrk1, Ltb, Mapkbp1, Marveld2, Mc2r, Mettl25, Mettl5, Mgrn1, Mlh1, Mri1, Mtarc1, Naxe, Nckap1l, Ndfip1, Nelfa, Ngp, Nhlh2,
Notch3, Nr1h4, Oca2, Olah, P2ry14, Panx2, Pappa2, Pgm3, Phf20l1, Pla2g15, Plcg2, Plekha5, Pomk, Ppbp, Ppp1r15a, Prdm13, Prep, Prkaa1, Rab2a, Rad50, Rap1gap, Raver1, Rgs4, Rnaseh2a, Rnf115,
Rpusd2, Ryr1, Ryr2, Sac3d1, Scn8a, Shmt2, Slc11a2, Slc7a7, Snca, Spic, Spin4, Spo11, Tal1, Tank, Tbk1, Timd6, Tlr4, Tmem138, Tmem35a, Tmprss6, Tnr, Tox, Trap1, Trpc1, Ttc9,
Ulk1, Vhl, Vps33a, Was, Zcchc17, Zfp14, Zfp871

Identifier: MP:0000691
Synonyms: increased spleen size; megosplenia; splenomegalia; splenomegaly
Parent terms: is a abnormal spleen size; is a visceromegaly
Child terms with annotated genes: spleen hyperplasia (86); increased spleen weight (255); hepatosplenomegaly (4)
